Disease: distal arthrogryposis type 7
Species: Homo sapiens
Database: Alliance of Genome Resources disease annotations
Description: A distal arthrogryposis characterized by inability to open the mouth fully and pseudocamptodactyly that has material basis in heterozygous mutation in the MYH8 gene on chromosome 17p13.1.
Identifier: DOID:0111603
Synonyms: DA7; Dutch-Kentucky syndrome; Hecht-Beals syndrome; Hecht Syndrome; inability to completely open mouth and short finger-flexor tendons; trismus-pseudocamptodactyly
Parent terms: is a distal arthrogryposis; is a autosomal dominant disease; is a syndrome; is a Trismus; is a Multiple Abnormalities
Evidence codes: IAGP association of genotype and phenotype

Associated genes (1):
- MYH8 (myosin heavy chain 8): implicated, IAGP PMID:17041932; IAGP
